proteasomal protein catabolic process
Macaca mulatta, Gene Ontology annotations

The chemical reactions and pathways resulting in the breakdown of a protein or peptide by hydrolysis of its peptide bonds that is mediated by the proteasome.

Identifier: GO:0010498
Synonyms: proteasome-mediated protein catabolic process; proteasome-mediated protein catabolism
Parent terms: is a protein catabolic process
Child terms with annotated genes: proteasomal ubiquitin-independent protein catabolic process (3); ERAD pathway (87); proteasome-mediated ubiquitin-dependent protein catabolic process (353)
Aspect: biological process
Further genes annotated only to more specific terms: 396
Evidence codes: IBA biological aspect of ancestor; IEA electronic annotation

Genes annotated directly (2):
- ATE1 (arginyltransferase 1): involved in, IBA
- DDI1 (DNA damage inducible 1 homolog 1): involved in, IBA; IEA

Genes annotated directly: involved in, IEA (31):
- PSMA4 (proteasome 20S subunit alpha 4)
- PRPF19 (pre-mRNA processing factor 19)
- RNF7 (ring finger protein 7)
- VCP (valosin containing protein)
- NUB1 (negative regulator of ubiquitin like proteins 1)
- NR1D1 (nuclear receptor subfamily 1 group D member 1)
- PSMB1 (proteasome 20S subunit beta 1)
- PSMA8 (proteasome 20S subunit alpha 8)
- PSMA2 (proteasome 20S subunit alpha 2)
- PSMB7 (proteasome 20S subunit beta 7)
- RNF41 (ring finger protein 41)
- PSMA6 (proteasome 20S subunit alpha 6)
- PSMA7 (proteasome 20S subunit alpha 7)
- PSMA5 (proteasome 20S subunit alpha 5)
- PRKN (parkin RBR E3 ubiquitin protein ligase)
- PSMB5 (proteasome 20S subunit beta 5)
- UFD1 (ubiquitin recognition factor in ER associated degradation 1)
- ANAPC11 (anaphase promoting complex subunit 11)
- MARCHF6 (membrane associated ring-CH-type finger 6)
- PSMA1 (proteasome 20S subunit alpha 1)
- FAF2 (Fas associated factor family member 2)
- PSMB6 (proteasome 20S subunit beta 6)
- PSMB3 (proteasome 20S subunit beta 3)
- DERL1 (derlin 1)
- PSMB4 (proteasome 20S subunit beta 4)
- DTX4 (deltex E3 ubiquitin ligase 4)
- PSMB2 (proteasome 20S subunit beta 2)
- DERL3 (derlin 3)
- DERL2 (derlin 2)
- TRIM21 (tripartite motif containing 21)
- BAG6 (BAG cochaperone 6)
